KLF11 (KLF transcription factor 11)
Homo sapiens, ChEA3 tissue library, muscle

Content: genes co-expressed with the factor in samples of this tissue

Co-expressed genes (300):
CCNI, SYNDIG1L, GDF15, ATF3, WASL, PPP1R15A, HSPA5, UBC, GEM, GNA13, DCAF10, SLC3A2, ZBTB21, CREB5, COMP, ZCCHC14, PIM1, GADD45A, SLC22A15, MIDEAS, DUSP8, WAC, IRF2BP2, GAB2, ATXN1L,
DUSP16, NR1D1, RYBP, SEC24B, DNAJB9, RP11-50D9.4, SIN3A, NOTCH1, NTRK2, TBC1D15, IFRD1, USP36, NFIL3, RAB39B, FZD10, ZBTB34, TRIB3, PLPPR5, CRTC3, FOXP4, RNF38, JUND, GZMM, SALL3, REM2,
PJA2, FAM117B, PLIN2, MXI1, TLK1, ZBTB10, KLF3, ZNF496, NEURL3, SH3TC1, CYP26A1, BRD4, ZFP36L1, ADNP, ZNF516, RNMT, NELFA, NPC1L1, PATL1, UNC5A, ETV3, PNRC1, DCAF12, CRACD, CCNB1IP1,
RHOU, KMT2A, PELI2, VPS37D, SERPINB9, LTB, SP1, SESTD1, RALGDS, TCF7L1, CSRNP1, DDIT3, TP53BP2, BGN, PHF13, SMNDC1, HSPA1B, ATXN2L, MAP3K1, BARX1, PHF1, MIA3, MBTD1, PELI1, STK24,
DSC2, SULT1C4, JMY, RHOB, NDRG1, KDM6B, CAMK1D, AKNA, EFNA3, CSNK2A2, CASC3, RERE, TBC1D22B, JUN, ATF4, WHRN, TUBB2B, N4BP1, OSBP, LSM14A, PUM2, AGAP1, SMG7, ATF7, HTR1E,
WASF2, KIF26A, ADCYAP1R1, CREBBP, TSHZ1, ERN1, RNF44, HIC2, ZNF581, KLHDC7B, EIF1, EP300, NSD3, ERF, MARF1, SRSF4, KDR, ZMIZ1, CTD-2575K13.6, KIF5C, SEMA6A, TLX1, ACKR3, EFNA2, FOXA3,
LYN, SOX7, NDNF, CDKN1B, TMEM37, RP11-1081L13.5, CXCR4, OGA, FBN3, PLXDC2, MADCAM1, TCF7L2, LATS1, SALL4, ST13, MAML3, EPO, GTPBP2, HSPA1A, POGZ, BAZ2A, GDAP1L1, SP5, CCT6A2P, SP6,
TBC1D3G, CX3CL1, ARID5A, SEPTIN6, ZBTB4, PHF24, NCOA6, PHF21A, DLG4, FREM1, UCMA, FGD5, BHLHE23, MMP28, PCNP, MAML1, GPRASP1, TBC1D3F, LRRC70, SHC2, EIF3E, MCHR1, UNK, POM121C, BNIP3P9,
AC104650.1, SCAF4, SETD5, ASH2L, EPB41, ESPN, TAB2, DACT2, AGAP3, THBS2, ZFAND3, RCOR2, HIVEP1, PLEKHG1, NIBAN1, VGLL4, GALNT8, TRIM71, SLC7A10, ARL5B, AFAP1L2, ZNF704, SF3A2, CCNP, NOP53,
EIF3L, DCAF12L1, LINGO3, DSG2, RAB33B, TGIF1, MEX3A, GAD1, YTHDC1, GARRE1, PHC1, GFRA3, AKAP17A, DAB2IP, FNDC1, H3-3B, STOX2, ZNF395, PATZ1, WDR86, MERTK, KLF6, CERS4, FAM163B, LIN28A,
RERG, MSL2, GPER1, IGDCC3, RPL10, GOLPH3L, PLEKHG3, SLC2A1, CBX2, PPIG, SINHCAF, ELFN1, LETMD1, GLI3, SOX4, KDM2B, MSC, LINGO2, EFNA1, BCL9, PDZD4, CDKN2AIP, SIAH2, NFKBIL1, GFRA2,
TOMM20, FOXJ2, GAS7, ZNF318, BCORL1, PRTG, SIRT1, RNF150, TMEM167B, SPPL3, FNBP1, CHRNA3, GABRD, CRHBP, TNN, RAB20, DLGAP4, RSBN1, RPL14, FIGNL2, NEURL1B, FUT5, POM121, ARID1A, EIF3F
